Organism: Homo sapiens
Source: ChEA3 tissue library, fibroblast
Content: genes co-expressed with the factor in samples of this tissue

Co-expressed genes (300):
OR7E24, ZNF335, IL17C, AKAP8L, RP1-196A12.1, NDUFB4P8, FAM238A, CTC-412M14.5, ABC8-43014700C16.1, PYY, NIFKP9, CDC34, FAM204BP, ZFTRAF1, AC074338.4, ZNF34, BBLN, RP11-629O1.4, PIN1, CDK20, FASTK, HMGB3P1, ABHD8, HELQ, RPL36AP13,
FKBP1AP3, RP11-616K22.1, PPP6R2, MAPK8IP3, ZNF322P1, ANTKMT, MAPK8IP1, PGS1, AC007394.3, RPL18, ZNF205, IRF2BP1, FAM193B, KLHDC3, E4F1, MED13P1, TP53I13, MIB2, RP11-252I14.2, HMGB1P24, RPS3AP2, GPX1, MZT1P2, RPL7AP3, CNNM1,
SGTA, PRKRIP1, PRRC2B, ISOC2, BBC3, AKR1C6P, GLI4, PLD3, BAD, EWSR1, CTC-471F3.5, TMUB1, GRHPR, ZNF407, RP11-420K14.6, GFM1, SDHAF1, MT1DP, USP19, TRIM3, RHOT2, NAPA, FAU, TBC1D10A, LTAP1,
WBP1, MLN, SCAND1, ARRDC1, NT5DC2, MAD1L1, AEN, DTX3, PGLS, IFT27, NFKBIL1, TMEM54, UBASH3A, NR1H2, FKBP8, TAOK2, SPSB3, BRI3BPP1, EXOSC3P1, CTD-2248H3.1, PPP2R1A, SDHCP1, APBB1, DGCR2, PWWP2B,
LONP1, RP11-108K3.5, SLC35A2, MAN2C1, PBXIP1, UNC119, ADRM1, GPS1, ZNF446, RNF40, RP3-435K13.1, TSSC4, RP11-525G12.1, HECTD4, SNPH, SCAP, CLK3, CHMP7, COPE, CCDC106, GTF3C1, NT5C, SBF1, IP6K1, BSG,
NEURL4, PPP1R26, SUPT5H, HYDIN2, SNRNP70, ZNF410, NAPRT, NECAB3, MAP1LC3A, PTOV1, TMEM259, MRPS34, PAF1, AUP1, ZNF593, ARVCF, MADD, ARL6IP4, GTF2IP23, RALGDS, TOP3B, CXXC1, TMCC2, USP20, EIF3G,
CACTIN, DEDD2, CHMP2A, RP11-841C19.1, MRPL28, STK11, GTF2IP6, ATP6AP1, NCDN, GET3, LINC01556, EHMT2, MTCH1, MAF1, FAM53B, HGH1, PES1, BRSK1, UPK1A, PTGES2, GAK, CLASRP, POLB, BAG6, ZC3H3,
CDK15, STUB1, YDJC, ZNF574, ARMC6, LYPLA2, REPIN1, TRIM11, PPP1R16A, ZNF646, AC006328.1, AC012005.2, RP11-689J19.1, BCR, XAB2, NUMA1, SLC22A17, CTD-2384B9.1, RP11-311D14.1, MOB2, CSRNP2, RPL38P3, DDX49, DHX30, TRAF4,
TRIR, ATXN7L3B, RPS15, KLC2, RBM42, STRN4, KCTD13, SYCP2, OXLD1, GOLGA2P7, PNKP, DHX34, UBB, SPTAN1, AGAP3, AAMP, SPSB2, DUSP22, PIAS4, CSPG4P10, SEPTIN7P5, RP11-742D12.1, NANOGNBP3, RP11-585K6.2, TMEM198,
GAMT, ABCF3, TRPC4AP, FAM50B, MTND5P30, PPP5C, SLC39A3, TWF2, AC096649.1, CIRBP, CTB-50L17.10, MRPL38, NINJ1, FARSA, MCRIP1, FBXL19, WDR18, GPSM1, RP11-144H23.2, LRRC14, ATP5MF-PTCD1, CYBA, RP11-404G16.2, EGLN2, DOHH,
RP11-302F12.1, MBD1, CERS1, UBC, CCDC85C, DDB1, ATF4, PEX16, AMBRA1, RAG2, ARFGAP1, CHLSN, MZT2B, PDF, PPFIA3, ZNF524, RPEP1, TMSB10P1, SCNN1D, DPP7, ENDOG, STARD3, YTHDC2, CPE, RCE1,
SAP25, ROGDI, INTS11, PPP4C, KEAP1, YJU2B, ARHGAP39, PC, RXRB, WDR6, ZNF511, RNF167, RPL32P28, RP11-745I13.1, PIDD1, TTC21A, SDHAP3, FDXR, PIP5K1P2, DNAJB2, HACL2, ZNF653, TAF6L, CCT7, NDUFS8

Transcription factor: ZBTB48 (zinc finger and BTB domain containing 48)
